regulation of DNA strand resection involved in replication fork processing
Bos taurus, Gene Ontology annotations

Any process that modulates the frequency, rate or extent of DNA strand resection involved in replication fork processing.

Identifier: GO:0110026
Parent terms: is a regulation of DNA metabolic process
Regulates: regulates DNA strand resection involved in replication fork processing
Child terms with annotated genes: negative regulation of DNA strand resection involved in replication fork processing (1)
Aspect: biological process
Evidence codes: IBA biological aspect of ancestor; IEA electronic annotation

Genes annotated directly (1):
- ZNF365 (zinc finger protein 365): involved in, IBA; IEA

Further genes annotated to more specific terms (1):
- DYNLL1 (dynein light chain LC8-type 1)
